Organism: Sus scrofa
Source: miEAA, miRBase Chromosomes mature

microRNAs (1):
- ssc-miR-218

microRNA set: Chromosome UScaf1267
